# Ion Channels and Their Functional Role in Vascular Endothelium

Organism: Homo sapiens
Source: SMPDB, Enrichment Map gene sets

Genes (16):
GUCY1A1, PRKG1, TRPC4, TRPC7, KCNQ2, PRKG2, TRPV4, ADCY10, GUCY1A2, GUCY1B1, GUCY1B2, KCNQ4, TRPC3, KCNQ5, NOS3, KCNQ3

Identifier: SMP0063778
